# Epithelial cell, Endometrium

Organism: Mus musculus
Source: CellMarker 2.0
Tissue: Endometrium
Condition: normal

Marker genes (1):
- Cdh1 (cadherin 1): experiment (PMID 31200143)

Cell Ontology: CL:0000066
Papers: Neurturin-containing laminin matrices support innervated branching epithelium from adult epithelial salispheres. Biomaterials 2019 (PMID 31200143)
